Relations of Homo sapiens CD82 in MSigDB transcription factor motif sets, through Pathway Commons

CD82 has its expression controlled by NF1; TCF3.